hepatic portal vein
Danio rerio, Alliance of Genome Resources curated wild-type expression

Vein that collects blood from the small intestine, pancreas and spleen and routes it through the liver.

Identifier: ZFA:0005090
Synonyms: HPV
Parent terms: is a anatomical entity; is a vein; part of liver
Aspect: zebrafish anatomy

Genes expressed here (1):
- klf2a (KLF transcription factor 2a): (Larval:Day 5, RNA in situ) PMID:26506092
